# KAT2A

Organism: Homo sapiens
Source: Harmonizome dataset Pathway Commons Protein-Protein Interactions
Set type: interacting protein
Association: protein-protein associations from low-throughput or high-throughput protein-protein interaction data
Measurement: association by data aggregation

K(lysine) acetyltransferase 2A. KAT2A, or GCN5, is a histone acetyltransferase (HAT) that functions primarily as a transcriptional activator. It also functions as a repressor of NF-kappa-B (see MIM 164011) by promoting ubiquitination of the NF-kappa-B subunit RELA (MIM 164014) in a HAT-independent manner (Mao et al., 2009 [PubMed 19339690]).[supplied by OMIM, Sep 2009] (NCBI Entrez Gene Database, 2648)

Genes (255):
AASDHPPT ACADS ACTL6A ADAT3 ADGRF5 AFG3L2 AGPAT5 AHCTF1 AKAP8 ALB ALPI ATAD3A ATP1A1 ATP2A2 ATXN7 ATXN7L2 ATXN7L3 ATXN7L3B BATF2 BRCA1 CCDC9 CDK2 CDK8 CEBPB CEBPZ
CLASP1 CNOT1 CNOT10 COMMD1 CPT1A CREBBP CRX CTBP1 CTNNA1 CTNNB1 CUL2 CUL4A DDB1 DDX21 DDX41 DEDD DHCR7 DHX33 DHX9 DOCK8 DR1 DRAP1 DTL E2F1 E2F3
E2F4 EEF1A1 EFTUD2 EID1 ENOX2 ENY2 EP300 ESR1 ESRRA FUBP1 GATA2 GPAM GPD2 GTPBP2 H1-5 H2AC20 H2AX H2BC21 H3C15 H3C2 H4C6 HADHA HAT1 HDGF HECW2
HELLS HLTF HNRNPU HSD11B2 HSPA5 HSPA6 HSPA9 IMMT IMPA1 INTS3 INTS5 INTS6 IRF1 IRF2 IRF7 ITGB1 KAT14 KAT2B KAT5 KAT8 KDM1A KIF7 KLHL23 KRT1 KRT14
KRT2 KRT9 L3MBTL3 LBR LDHA LMNA LRPPRC MAP3K7 MAPK8IP3 MATR3 MAX MBIP MED1 MED12 MED13 MED14 MED15 MED16 MED17 MED23 MED24 MSH2 MSH6 MYBBP1A MYC
MYO1B MYO1C MYO6 NAT10 NCAPG NDUFS1 NOC2L NOLC1 NOTCH1 NOTCH3 NPLOC4 NRF1 NUCLEOLIN NUMA1 NUP205 NUP93 NUP98 PARP1 PBX1 PCBP2 PCLO PGAP1 PMM1 POFUT2 POLG
PPARGC1A PREPL PRKDC PTGES3 PYGO2 RAB13 RAD50 RAE1 RARA RB1 RBPJ RBSN RELA RFC1 RHOT1 RHOT2 RPS27L RPS3 SAP130 SCD SEC61A1 SF3B3 SFMBT1 SGF29 SHOC2
SIRT1 SIRT2 SLC16A3 SLC25A10 SLC25A3 SLC25A4 SLC25A5 SLC25A6 SLC27A4 SLC2A1 SMAD1 SMAD2 SMAD3 SMAD4 SMAD5 SMAD9 SMARCA1 SMARCA4 SMPD4 SND1 SP1 SREBF1 STT3A SUMO1 SUN2
SUPT20H SUPT3H SUPT7L TACC1 TACC2 TACC3 TADA1 TADA2A TADA2B TADA3 TAF10 TAF12 TAF1A TAF1B TAF1C TAF1D TAF2 TAF3 TAF4 TAF5 TAF5L TAF6 TAF6L TAF9 TAF9B
TBP TCERG1 TCF3 TCF7L2 TECR TFRC TIRAP TMEM33 TNXB TP53 TRIM23 TRIM28 TRRAP TUBB UBA52 UBC USP22 USP27X VHL WDHD1 WDR5 WRN XRCC5 XRCC6 YEATS2
ZBED4 ZC3H11A ZNF148 ZNF300 ZZZ3

Link: http://www.ncbi.nlm.nih.gov/gene/2648
